regulation of muscle cell differentiation (GO:0051147)
Mus musculus, miEAA, GO Annotations indirect mature

microRNAs (45):
mmu-miR-466e-5p, mmu-miR-22-3p, mmu-miR-1a-3p, mmu-miR-466n-5p, mmu-miR-141-3p, mmu-miR-466l-5p, mmu-miR-582-5p, mmu-miR-297a-5p, mmu-miR-425-5p, mmu-miR-495-3p, mmu-miR-669i, mmu-miR-615-5p, mmu-miR-3473c, mmu-miR-669j, mmu-miR-1187, mmu-miR-466d-5p, mmu-miR-466b-3p, mmu-miR-223-3p, mmu-miR-669m-5p, mmu-miR-466a-5p, mmu-miR-15a-5p, mmu-miR-136-5p, mmu-miR-466i-5p, mmu-miR-511-3p, mmu-miR-1198-5p,
mmu-miR-125b-5p, mmu-miR-466m-5p, mmu-miR-16-5p, mmu-miR-5098, mmu-miR-200a-3p, mmu-miR-466p-5p, mmu-miR-466k, mmu-miR-883a-5p, mmu-miR-448-3p, mmu-miR-466j, mmu-miR-466p-3p, mmu-miR-466c-3p, mmu-miR-122-5p, mmu-miR-9-5p, mmu-miR-7b-5p, mmu-miR-340-5p, mmu-miR-466h-5p, mmu-miR-24-3p, mmu-miR-1192, mmu-miR-139-5p
